Organism: Mus musculus
Source: miEAA, miRPathDB GO Biological process mature

microRNAs (8):
- mmu-miR-135b-5p
- mmu-miR-532-5p
- mmu-miR-3080-3p
- mmu-miR-27a-5p
- mmu-miR-133b-3p
- mmu-miR-135a-5p
- mmu-miR-511-5p
- mmu-miR-126a-5p

microRNA set: nervous system development
